# dilazep

Organism: Homo sapiens
Source: DrugCentral

Targets (4):
- SCN2A (sodium voltage-gated channel alpha subunit 2): pIC50 6.22; ion channel
- SCN1A (sodium voltage-gated channel alpha subunit 1): pIC50 6.22; ion channel
- SLC29A1 (solute carrier family 29 member 1 (Augustine blood group)): pKi 9; transporter
- SCN3A (sodium voltage-gated channel alpha subunit 3): pIC50 6.22; ion channel
